Organism: Rattus norvegicus
Source: miEAA, GO Annotations indirect mature

microRNAs (2):
rno-miR-378a-3p, rno-miR-378a-5p

microRNA set: leukocyte chemotaxis (GO:0030595)
